anal fin proximal radial
Danio rerio, Alliance of Genome Resources curated wild-type expression

Rod-like internal median skeletal support bones of the anal fin, which articulate with the distal radials.

Identifier: ZFA:0000268
Synonyms: anal fin proximal radials
Parent terms: is a anal fin radial; part of anal fin pterygiophore
Aspect: zebrafish anatomy

Genes expressed here (1):
- dlx5a (distal-less homeobox 5a): (Larval:Days 14-20, RNA in situ) PMID:24858471
